# GABA-A receptor complex

Organism: Homo sapiens
Source: Gene Ontology annotations
Aspect: cellular component
Evidence codes: IBA biological aspect of ancestor; IDA direct assay; IEA electronic annotation; IMP mutant phenotype; IPI physical interaction; ISS sequence or structural similarity; NAS non-traceable author statement

A protein complex which is capable of GABA-A receptor activity. In human, it is usually composed of either two alpha, two beta and one gamma chain of the GABA-A receptor subunits or 5 chains of the GABA-A receptor subunits rho1-3 (formally known as GABA-C receptor).

Genes annotated directly (13):
- GABRA1 (gamma-aminobutyric acid type A receptor subunit alpha1): part of, NAS PMID:17159992; IPI PMID:29950725; IDA PMID:30266951; IPI PMID:30602789; 4 more
- GABRA2 (gamma-aminobutyric acid type A receptor subunit alpha2): part of, IPI PMID:39843743; IDA PMID:9039914; IBA
- GABRA3 (gamma-aminobutyric acid type A receptor subunit alpha3): part of, NAS PMID:34417930; IPI PMID:39843743; IBA
- GABRA4 (gamma-aminobutyric acid type A receptor subunit alpha4): part of, IPI PMID:35355020; IBA; IEA
- GABRA5 (gamma-aminobutyric acid type A receptor subunit alpha5): part of, IPI PMID:30140029; IPI PMID:37892178; IBA
- GABRA6 (gamma-aminobutyric acid type A receptor subunit alpha6): part of, IBA; ISS
- GABRB1 (gamma-aminobutyric acid type A receptor subunit beta1): part of, IDA PMID:26950270; IPI PMID:39843743; IDA PMID:9039914; ISS; 2 more
- GABRB2 (gamma-aminobutyric acid type A receptor subunit beta2): part of, NAS PMID:17159992; IPI PMID:29950725; IPI PMID:37892178; IPI PMID:39843743; 2 more
- GABRB3 (gamma-aminobutyric acid type A receptor subunit beta3): part of, IMP PMID:22303015; IDA PMID:26950270; IPI PMID:30140029; IPI PMID:30602789; 8 more
- GABRD (gamma-aminobutyric acid type A receptor subunit delta): part of, NAS PMID:17159992; IPI PMID:35355020; IBA; IEA; 1 more
- GABRE (gamma-aminobutyric acid type A receptor subunit epsilon): part of, IDA PMID:9039914; IBA
- GABRG2 (gamma-aminobutyric acid type A receptor subunit gamma2): part of, IPI PMID:29950725; IPI PMID:30602789; IPI PMID:35355020; IPI PMID:37892178; 4 more
- GABRQ (gamma-aminobutyric acid type A receptor subunit theta): part of, NAS PMID:34417930; IBA

Genes annotated directly: part of, IBA (6):
GABRR1 GABRG1 GABRR3 GABRP GABRG3 GABRR2

Identifier: GO:1902711
Parent terms: is a GABA receptor complex
